Organism: Xenopus tropicalis
Source: Alliance of Genome Resources disease annotations
Evidence codes: IEA electronic annotation

Associated genes (1):
- bscl2 (Berardinelli-Seip congenital lipodystrophy 2 (seipin)): implicated via orthology, IEA based on BSCL2 (Hsa)

Disease: autosomal dominant distal hereditary motor neuronopathy 13
An autosomal dominant distal hereditary motor neuronopathy that is characterized by distal muscle weakness and atrophy affecting both the upper and lower limbs, resulting in difficulty walking and poor fine hand motor skills and that has material basis in heterozygous mutation in the BSCL2 gene on chromosome 11q12.
Identifier: DOID:0081401
Synonyms: DHMN5C; DHMN VC; distal hereditary motor neuronopathy, Harding type VC; Distal Hereditary Motor Neuronopathy Type 5C; distal hereditary motor neuronopathy type VC; distal hereditary motor neuropathy, Harding type VC
Parent terms: is a autosomal dominant distal hereditary motor neuronopathy
